# Papaverine

Organism: Homo sapiens
Source: Harmonizome dataset CTD Gene-Chemical Interactions
Set type: chemical
Association: gene-chemical associations by manual literature curation
Measurement: association by literature curation

A benzylisoquinoline alkaloid that is isoquinoline substituted by methoxy groups at positions 6 and 7 and a 3,4-dimethoxybenzyl group at position 1. It has been isolated from Papaver somniferum. (Chemical Entities of Biological Interest Ontology, CHEBI_28241)

Genes (9):
- CYP1A1 (cytochrome P450 family 1 subfamily A member 1)
- PDE7A (phosphodiesterase 7A)
- LIPE (lipase E, hormone sensitive type)
- PDE7B (phosphodiesterase 7B)
- OCLN (occludin)
- CFTR (CF transmembrane conductance regulator)
- CYP1A2 (cytochrome P450 family 1 subfamily A member 2)
- SLC22A3 (solute carrier family 22 member 3)
- CLDN5 (claudin 5)

Link: http://ctdbase.org/detail.go?type=chem&acc=D010208
